Organism: Homo sapiens
Source: Probes & Drugs

Targets (4):
- NPY1R (neuropeptide Y receptor Y1): agonist; biochemical pActivity 7.5
- NPY2R (neuropeptide Y receptor Y2): agonist; biochemical pActivity 9.1
- NPY4R (neuropeptide Y receptor Y4): agonist; biochemical pActivity 6.85
- NPY5R (neuropeptide Y receptor Y5): agonist; biochemical pActivity 7.1

Compound: PYY-(13-36) (mouse, rat, pig)
